Organism: Homo sapiens
Source: Enrichr library Jensen COMPARTMENTS
Set type: proteins located in a subcellular compartment
Resource: http://compartments.jensenlab.org/

Genes (96):
SKA3 CENPU MYOM1 CDT1 SKA2 CENPM RANBP2 MIS12 AURKB SMC1A TSLIG3A FUT8 CENPC CMC2 FRZB GRB7 IDS CCNB2 IFT38 ZBTB14 ANXA4 HAUS6 CENPS KIFC1 CDK1
SPC24 ORC6 TTK CENPH UGT8 CENPE CKAP5 BUB1B CLASRP ZWINT CAMKMT CENPN TIMELESS MELK PLK1 DLGAP5 HJURP DIAPH3 NDEL1 SKA1 PPP1R7 SUMO1 CCDC22 MYRF DSN1
LAMA1 CCNB1 RAB31 IFT57 ZW10 RFC4 CENPF BUB1 IFT81 DLGAP1 CENPO CENPL KNL1 CNTN3 TWSG1 NEK2 NDC80 MMP11 KIF2C CEP57 RANGAP1 CENPQ CDC20 DYNLT1 CENPK
CENPI EFNB3 RTRAF NUF2 TACC3 SEH1L CENPA NSL1 STRA13 SGO1 CENPP BUB3 AURKA CCDC93 ZWILCH RACGAP1 FZD6 CENPT CENPW ITGB3BP SCUBE2

Set: Ndc80 complex
